Organism: Homo sapiens
Source: Enrichr library Rummagene signatures
Set type: gene sets mined from supplementary tables of open-access papers
Resource: https://rummagene.com/

Labelled up (9):
- TCF7L1 (transcription factor 7 like 1)
- SELENOS (selenoprotein S)
- IL3RA (interleukin 3 receptor subunit alpha)
- ADRB1 (adrenoceptor beta 1)
- AGFG2 (ArfGAP with FG repeats 2)
- PCDH7 (protocadherin 7)
- OR5AS1 (olfactory receptor family 5 subfamily AS member 1)
- SLC30A10 (solute carrier family 30 member 10)
- OR2I1 (olfactory receptor family 2 subfamily I member 1 (gene/pseudogene))

Gene set: PMC9585723-40364 2022 423 MOESM5 ESM.docx-0-mRNAs Up-Regulation
Study: PMC9585723
